Organism: Homo sapiens
Source: miEAA, miRPathDB Reactome mature

microRNAs (21):
hsa-let-7a-5p, hsa-miR-126-3p, hsa-miR-139-5p, hsa-miR-143-3p, hsa-miR-146a-5p, hsa-miR-200b-3p, hsa-miR-200c-3p, hsa-miR-27a-3p, hsa-miR-3143, hsa-miR-365a-3p, hsa-miR-425-3p, hsa-miR-429, hsa-miR-433-3p, hsa-miR-4632-3p, hsa-miR-4643, hsa-miR-4802-3p, hsa-miR-5089-3p, hsa-miR-543, hsa-miR-663a, hsa-miR-96-3p, hsa-miR-99b-3p

microRNA set: DAP12 signaling
